# mRNA transport

Organism: Candida tropicalis MYA-3404
Source: Gene Ontology annotations
Aspect: biological process
Evidence codes: IEA electronic annotation

The directed movement of mRNA, messenger ribonucleic acid, into, out of or within a cell, or between cells, by means of some agent such as a transporter or pore.

Genes annotated directly (1):
- MEX67 (Mex67p): acts upstream of or within, IEA

Further genes annotated to more specific terms (4):
CTRG_00357, CTRG_05713, GLE1, NPL3

Identifier: GO:0051028
Parent terms: is a RNA transport
Child terms with annotated genes: mRNA export from nucleus (4)
